Gene list: HTR3C
Species: Homo sapiens
Database: Enrichr library BioPlex 2017
Set type: proteins that physically interact with the named protein or belong to its complex
Resource: http://bioplex.hms.harvard.edu/

Genes (41):
ABHD16A, ALG9, ARHGAP8, BPNT2, CHST12, DAG1, DIPK1A, EDA, ERMP1, FAM241B, GJA1, GLT8D1, GP1BB, GRAMD1A, ITPRIP, LEMD3, LRFN3, LRRC8A, METTL25, NETO2, PIGM, PIGO, POMT1, SEC11C, SLC35B2,
SLC38A10, SLC38A12, SLC38A9, SLC47A1, SPPL2B, TMED4, TMEM186, TMEM223, TMEM231, TMEM39A, TMPPE, TMTC3, TPST2, TUSC3, UGT3A2, WLS
